medullary velum
Mus musculus, Alliance of Genome Resources curated wild-type expression

Identifier: EMAPA:36270
Parent terms: part of 4th ventricle
Aspect: anatomical structure

Genes expressed here (1):
- Reln (reelin): (TS22, RNA in situ) PMID:9337136
